ADAMTSL5 (Homo sapiens): relations recorded in MSigDB transcription factor motif sets

ADAMTSL5 has its expression controlled by ELK1; ESR1; ESRRA; MAZ; PAX4; SF1; SP1.